# MSANTD3 (Myb/SANT DNA binding domain containing 3)

Organism: Homo sapiens
Source: ChEA3 tissue library, fibroblast
Content: genes co-expressed with the factor in samples of this tissue

Co-expressed genes (300):
BIRC2, MTDH, SH3KBP1, PLP2, ABHD5, BAZ1A, BMAL2, PLEKHO1, RRAGC, ARPC5L, NDUFAF2, GLIPR1, SMURF2, WSB2, ANO10, CATSPERH, CAPN2, OR7E38P, CALU, CIMIP2A, RP11-345J4.5, B3GNT4, ELOC, THOC7, MSRA,
CNTD1, CKAP2L, PTPN11, TREH, AK5, FOSL1, CCDC50, CAP1, TLCD3A, DOC2A, PRICKLE4, GDNF, SRP72, RWDD1, ATP6V0E1, SSR3, MBD2, GPATCH11, SNX22, UBE2J1, FAM180A, CLEC2B, UPF3AP3, PLAUR, MLX,
BRK1, CORO1C, CCDC92, LPXN, CISD1, FAM149B1, SEC62, P2RY11, DCBLD2, MGLL, HOXC9, FARSB, FRMD4A, DPH3, BRI3, FSCN3, KRTAP2-3, C12orf75, FGF5, GS1-393G12.13, MEAK7, BRICD5, NTMT1, RSU1, MXD3,
TAF13, FOXD1, AC027612.6, BCAP29, PIPSL, ARPC2, EIF3J, SMDT1, UBE2L3, TSPAN5, E2F7, MTMR6, OPTN, MRPL51, NDUFA6, MT2A, RP11-315D16.2, NRIP3, CYLD, DDTL, INHBA, SCFD2, NCEH1, LSMEM2, SGIP1,
EID2B, CD72, LMO4, ABL2, TAF10, DDA1, HS3ST3A1, HEBP2, FOXL1, RAB7A, GPAT4, CHCHD1, NKX6-2, RAI14, CD63, ARL13B, ITPRIPL2, GPX7, LRRC8C, SPATS2L, IKBIP, MT-ND6, RP11-432F4.2, MMP3, CAV2,
DUSP3, ITGB1, CASP4, GTF2E2, GTF2F2, SGCB, VEGFC, UFM1, FKBP15, LEPROTL1, PARVB, PEA15, ARHGAP22, FAM110A, ING2, RAB32, UQCC2, CCDC74BP1, BDNF, CCND1, SH3GLB1, GSTO1, RP11-47I22.4, RPF2, RAB31,
TRNP1, MTND6P4, ALCAM, CMTM7, HSPE1P2, ELK3, RER1, GGNBP2, HABP4, IER3IP1, SPINK9, DEGS2, CCDC107, RAB3B, MAP4K5, IL2RG, LIMS1, AL928654.7, SRPK2P1, RAD9A, COA8, TMEM79, CAPN12, MEA1, CCDC34,
RP11-126F18.2, KCTD9, TPM4, HAS2, RABEPK, DHX29, UBASH3B, ACOT9, SNX6, CPED1, SERPINB2, KLF6, RNASEK-C17orf49, MRNIP, RGMB, IFITM10, RGS20, DYRK3, ATP5MG, VAMP4, MYO10, RP11-341D18.2, ATOX1, RPL23AP95, MICOS10P2,
NTAN1, MAPK13, PTS, ADTRP, MICAL2, USP16, SMAP2, ETS1, SMAGP, CWC15, MSN, GPR62, SLC9B2, GPR68, SKA2, EIF5AL1, TAOK3, GK, ITGA2, NPRL3, KGD4, CHURC1-FNTB, MTND6P3, C1QTNF2, PPIF,
ACTR3, FILIP1L, AC007192.4, PLAU, ZFP91, RAC1, NCR1, RP11-278L15.4, RPP30, RPL12P19, SHCBP1, PRR11, BRF2, MYBL1, DYNC1I2, EIF5B, SANBR, DNAJC15, RPSAP52, RASA1, MTCO3P7, SPOCD1, SNRNP35, RAB14, SELENOS,
NSL1, FAM204A, CSGALNACT2, RP11-561B11.2, ADIPOR1P2, FTH1P4, RHBDL2, POPDC3, ATP2A1, PPP2R3A, DGKI, COMMD5, FTH1P7, BLZF1, EVA1A, SERPINE1, RBMS2, MAP3K5, RABIF, SMTN, CD274, RP11-468E2.4, FTH1, VIM, NT5E,
LRRFIP2, AIMP1, C1D, CISD1P1, SUPT4H1, RNF39, RPL35A, TMEM98, SYNCRIP, ANTXR2, AGBL5, CDC42, PSMC2, SMIM13, NBN, RP11-548H18.2, DIMT1, LTO1, DYNLT3, CHUK, RPL36AL, CDC27, CDK2AP1, ATP6V1C2, LDLRAD2
